hsa-miR-3130-3p
Homo sapiens, Harmonizome dataset TargetScan Predicted Conserved microRNA Targets

Link: http://www.targetscan.org/cgi-bin/targetscan/vert_70/targetscan.cgi?mirg=hsa-miR-3130-3p
Set type: microRNA
Association: target gene-microRNA associations predicted using conserved miRNA seed sequences
Measurement: association by computational motif search

Genes (179):
GARIN6, ARPC5, SERTM1, SPTBN1, CXADR, POFUT1, CSDE1, IRF1, XKR4, LPCAT3, EP300, INA, PISD, TET3, CNKSR2, ZNF263, EFNB2, DPP10, MATCAP2, C11orf68, SCAI, DERL3, TRANK1, OPCML, BTF3L4,
ASB4, SENP5, BUB3, QKI, SLC20A2, SLC35F1, SP8, LRRC7, RALBP1, DPYSL5, FOXJ3, YIPF6, PIKFYVE, TNRC6B, FBXW7, NBL1, ELOVL6, MICOS10-NBL1, MB21D2, POU2F1, MMP19, LINC02694, MIER3, DMRTA2, RS1,
UBN2, GMEB2, KLF6, DAZAP2, ZNF644, CCNL2, ABCC4, FZD5, AP3M1, MTRNR2L1, TCF7L2, ABHD13, RETREG2, NOM1, MATR3, CCSER2, CDKN3, ARHGAP44, PCNX1, FURIN, PARD6B, SCN2B, BLID, SDK1, UBAP2L,
YAF2, TENM4, CALHM5, SSH2, GRHL2, PIP4K2C, BTBD3, WDR1, AFDN, SOCS6, FAM76A, ZNF831, MPZL1, CUL4B, PEG10, ZC3HAV1, RAN, KLHL20, PKNOX1, FBXO28, DENND11, TEAD1, SOCS1, EPB41L1, NAA50,
VCF1, PDS5A, MAF, MAP3K20, ETV5, RAPGEF2, GTPBP1, ANKRD12, SLC44A5, KCNS1, MEGF11, EFR3B, COPS2, DLX2, FAM120C, LIMD1, TRPC1, CLDN22, SSR1, KLHL21, PDIA3, NTNG1, E2F3, C11orf87, SRSF2,
KALRN, FGF9, CEP350, TCEANC2, HAO1, ZNF282, FNBP1, HCN3, PHKA2, TRIM3, ZNF362, LUZP1, MKLN1, FAM110B, ATXN7L3, ZNF618, NAV2, CACNB1, ATP2A2, RERE, SMAD4, TRAF6, PRP4K, POU6F1, AFF3,
SYNCRIP, VAPA, DCP2, SHISAL1, PNMA2, PURB, SRSF3, RIMBP2, IGF1R, SETD7, RPRD1A, NACC1, FBXL20, TARDBP, HTR2C, PITPNM3, LIN54, DCP1A, PRRC2B, MLLT6, RAB14, USP13, TNNI1, VAPB, MAPK1,
IP6K1, TANC2, NAV1, BTBD9
